# beta-1,3-galactosyl-O-glycosyl-glycoprotein beta-1,6-N-acetylglucosaminyltransferase activity

Organism: Xenopus laevis
Source: Gene Ontology annotations
Aspect: molecular function
Evidence codes: IEA electronic annotation

Catalysis of the reaction: UDP-N-acetyl-D-glucosamine + beta-D-galactosyl-(1->3)-N-acetyl-D-galactosaminyl-R = UDP + beta-D-galactosyl-(1->3)-[N-acetyl-beta-D-glucosaminyl-(1->6)]-N-acetyl-D-galactosaminyl-R. This reaction is the addition of N-acetyl-alpha-D-glucosamine to the core 1 structure of O-glycans forming core 2.

Genes annotated directly: enables, IEA (4):
- gcnt1.L (glucosaminyl (N-acetyl) transferase 1 L homeolog)
- XB990816.S (provisional ortholog of glucosaminyl (N-acetyl) transferase 3, mucin type S homeolog)
- XB990816.L
- gcnt3.L (glucosaminyl (N-acetyl) transferase 3, mucin type L homeolog)

Identifier: GO:0003829
Parent terms: is a acetylglucosaminyltransferase activity; is a catalytic activity, acting on a glycoprotein
